# TNNI3K

Organism: Homo sapiens
Source: Harmonizome dataset Kinase Library Tyrosine Kinome Atlas
Set type: kinase
Association: substrate-kinase associations from high-thorughput and low-thoroughput phosphoproteomics data
Measurement: protein expression by mass spectrometry

TNNI3 interacting kinase. This gene encodes a protein that belongs to the MAP kinase kinase kinase (MAPKKK) family of protein kinases. The protein contains ankyrin repeat, protein kinase and serine-rich domains and is thought to play a role in cardiac physiology. [provided by RefSeq, Sep 2012] (NCBI Entrez Gene Database, 51086)

Genes (100):
BCS1L, SNAP23, TPRN, RASA3, SEC14L1, VSIR, MAK, ITSN1, AAK1, ARK2N, GTF2F2, EGR1, MYH7B, ADAM15, PINK1, SHMT2, CDK14, CDK15, TFRC, SHROOM1, EIF3I, NFATC4, BUD23, KIF20A, KLHDC3,
KANK2, LHX3, RTF1, MID2, GMPPA, CLDN4, AKAP9, MOK, MAPK1, THRB, MKNK1, FOXP3, MYO15B, GSK3A, CDK12, ITGA4, HLA-A, MYL2, FBXO11, CDKL5, PDE8A, MAPK15, MARCHF7, RBM14-RBM4, EARS2,
IL17RA, HLA-B, HMGB1, HMGB2, RGPD3, RGPD1, RGPD4, RANBP2, ESYT2, SLA2, DISP3, PVR, LMTK2, PTH1R, MAPK7, AIFM2, SOCS6, CRYZ, RAB2A, DBNDD1, CLDN1, RDX, SIN3A, DYRK2, RPL8,
PSMD3, TRAF3IP2, CHAF1B, FAM171A1, TRA2A, DYRK4, ANPEP, PRKAA2, PPP1R18, EIF1B, EIF1, ZNF143, RPSA, SRP14, NDUFS6, YBX3, CNP, PLPPR4, EIF2AK3, DYNLL1, DYNLL2, WASHC4, CD82, RPL36AL, MIS18BP1
